GO Biological Process 2018
Organism: Drosophila melanogaster
Source: FlyEnrichr
Each entry lists genes annotated to a Gene Ontology biological process.

peptidyl-asparagine modification (GO:0018196): CG33303, Ostgamma, FucT6, Stt3B, Ost48, Mgat1
glycosaminoglycan metabolic process (GO:0030203): botv, ttv, sgl, sfl, beta3GalTII, Fuca, PGRP-LB
negative regulation of transport (GO:0051051): CG8726, Pde6, Snx16, Slob, Fur2
positive regulation of multi-organism process (GO:0043902): Oamb, Nup154, GILT1, GILT2, hemo
glutamine family amino acid catabolic process (GO:0009065): Nos, CG6428, CG8526, Gs2, Gad1, slgA, GLS
establishment or maintenance of cytoskeleton polarity involved in ameboidal cell migration (GO:0003371): Gbeta13F, smog, Ggamma1, cta, CG43324
establishment of cell polarity involved in gastrulation cell migration (GO:0003379): Gbeta13F, smog, Ggamma1, cta, CG43324
proteoglycan metabolic process (GO:0006029): botv, GlcAT-S, beta4GalT7, GlcAT-P, CG5276, GlcAT-I, oxt
glycosphingolipid metabolic process (GO:0006687): beta4GalNAcTB, alpha4GT2, beta4GalNAcTA, GlcAT-S, alpha4GT1, egh, GlcAT-P, brn
endothelial cell development (GO:0001885): pasi1, pasi2, Gli, fray, Tsp2A, Ssk
nucleotide-sugar biosynthetic process (GO:0009226): Mpi, Gmer, mmy, Gnpnat, Gmd, Oscillin, nst
dicarboxylic acid biosynthetic process (GO:0043650): pug, Got2, Got1, slgA, CG9674, GLS
negative energy taxis (GO:0052129): Ptth, TrpA1, tim, tor, Gr28b
ketone biosynthetic process (GO:0042181): Npc2a, nvd, GstE14, Npc2b, Npc1a, shd
regulation of peptide secretion (GO:0002791): l(2)gl, Tomosyn, rho-5, sel, Gtp-bp, dimm
regulation of peptidyl-lysine acetylation (GO:2000756): Parg, upSET, HDAC1, Gug, Sirt1
negative regulation of histone modification (GO:0031057): HDAC1, ash2, Noc2, sktl, Set8
L-phenylalanine metabolic process (GO:0006558): GstZ1, GstZ2, Hn, Dhpr, hgo
aromatic amino acid family catabolic process (GO:0009074): GstZ1, GstZ2, v, Hn, Dhpr, cn, Hpd, hgo
erythrose 4-phosphate/phosphoenolpyruvate family amino acid catabolic process (GO:1902222): GstZ1, GstZ2, Hn, Dhpr, hgo
peptidyl-proline modification (GO:0018208): CG3511, CG7747, CG11777, Cypl, sud1, Ntmt, CG10907, Hph
regulation of fibroblast growth factor receptor signaling pathway (GO:0040036): rau, Mmp2, sty, Hrs, Stam, hh, nst
polyol biosynthetic process (GO:0046173): l(1)G0196, Inos, IP3K2, Ipk1, Ipk2
cuticle chitin metabolic process (GO:0006034): kkv, knk, Idgf6, mmy, Chs2, exp, reb
negative regulation of lipid localization (GO:1905953): mdy, trbl, wdb, ImpL2, THADA, Pten, foxo
tricarboxylic acid transport (GO:0006842): Indy-2, CG33934, Indy, CG7309, sea
nuclear body organization (GO:0030575): Parg, coil, msk, Iswi, Parp1, WDR79
histone lysine demethylation (GO:0070076): Su(var)3-3, Kdm5, Utx, Kdm3, Kdm2, Kdm4B, Kdm4A
positive regulation of microtubule polymerization or depolymerization (GO:0031112): Jupiter, nod, mlt, spas, chb
ribonucleoprotein complex disassembly (GO:0032988): eIF2D, pelo, sip1, Khc, pea, mIF3, mRRF2, pix
organelle disassembly (GO:1903008): eIF2D, pelo, Atg17, Khc, mIF3, mRRF2, pix
post-embryonic animal organ morphogenesis (GO:0048563): scaf, Nrg, LIMK1, ewg, wge, dlt, jar, Mbs
instar larval or pupal morphogenesis (GO:0048707): scaf, Nrg, LIMK1, ewg, wge, dlt, jar, Mbs
negative regulation of cell-cell adhesion (GO:0022408): Timp, disco-r, pygo, arm, N, Lar
regulation of peptidoglycan recognition protein signaling pathway (GO:0061058): TM9SF2, Listericin, casp, pirk, PGRP-SD, PGRP-LC, PGRP-LB, TM9SF4
peptidyl-threonine modification (GO:0018210): ball, hpo, Lkb1, Sik3, CG4945, Pdk1, meng
cytosolic calcium ion transport (GO:0060401): CG43321, EMRE, MICU1, MCU, SERCA
regulation of JUN kinase activity (GO:0043506): hep, sgg, MKP-4, bsk, ics
nuclear transport (GO:0051169): Mapmodulin, RanGAP, Nxt1, Ntf-2, Nup54, Ntf-2r, Nup58, CG13137
regulation of muscle tissue development (GO:1901861): nau, kirre, rst, twi, Mef2, hbs
